Organism: Saccharomyces cerevisiae S288C
Source: Saccharomyces Genome Database phenotype annotations

Genes whose perturbation gives this phenotype (1):
- PIL1 (lipid-binding protein PIL1): reduction of function, systematic mutation set PMID:34663920

Phenotype: resistance to chemicals: increased (haloperidol)
Parent terms: is a resistance to chemicals: increased
